Compounds and their targets, Probes & Drugs
Organism: Homo sapiens
Each line gives the genes, then the name.

PMM2 (biochemical pActivity 4.23); MPI (biochemical pActivity 5.07); PHOSPHO1 (biochemical pActivity 5.96) -> PD218339
PMP22 (biochemical pActivity 4.07); BLM (biochemical pActivity 6.25); AMPC (biochemical pActivity 5.3) -> NORMETANEPHRINE
PMP22 (biochemical pActivity 4.07); BLM (biochemical pActivity 8.3) -> L-Buthionine-(S,R)-Sulfoximine
PMP22 (biochemical pActivity 4.07); LMNA (biochemical pActivity 5.25); KDM4E (biochemical pActivity 4.4) -> Mesulergine hydrochloride
PMP22 (biochemical pActivity 4.07); MTOR (cellular pActivity 4.73) -> NALTRIBEN METHANESULFONATE
PMP22 (biochemical pActivity 4.07); NPSR1 (biochemical pActivity 5.4) -> pCPA methyl ester hydrochloride
PMP22 (biochemical pActivity 4.12); BLM (biochemical pActivity 8.49) -> CPCCOEt
PMP22 (biochemical pActivity 4.47); LMNA (biochemical pActivity 5.25) -> Ro 8-4304
PMV (biochemical pActivity 9.7) -> WEHI-842
PMVK (competitive inhibitor) -> ISOFERULIC ACID
PMVK (competitive inhibitor; biochemical pActivity 4.75) -> (R)-5-diphosphomevalonate
PMVK (inhibitor) -> PD049217
PNC1 (biochemical pActivity 4.34) -> PD241180
PNG1 (inhibitor; covalent); CASP1 (inhibitor; covalent); NGLY1 (inhibitor; covalent) -> PD193783
PNKP (biochemical pActivity 6.76) -> A12B4C3
PNLIP (biochemical pActivity 4.68) -> Batatasin V
PNLIP (biochemical pActivity 4.95) -> LUSIANTHRIDIN
PNLIP (biochemical pActivity 5.76) -> hPL-IN-1
PNLIP (biochemical pActivity 6.85) -> Lipstatin
PNLIP (covalent) -> PD224412
PNLIP (covalent) -> PD224414
PNLIP (covalent) -> PD224416
PNLIP (covalent) -> PD224422
PNLIP (covalent) -> PD224430
PNLIP (covalent) -> PD224432
PNLIP (covalent; biochemical pActivity 4.25) -> PD138298
PNLIP (covalent; biochemical pActivity 4.36) -> PD138295
PNLIP (covalent; biochemical pActivity 4.44) -> PD138293
PNLIP (covalent; biochemical pActivity 4.48) -> PD138288
PNLIP (covalent; biochemical pActivity 4.49) -> PD138308
PNLIP (covalent; biochemical pActivity 4.53) -> PD138286
PNLIP (covalent; biochemical pActivity 4.53) -> PD138287
PNLIP (covalent; biochemical pActivity 4.55) -> PD138301
PNLIP (covalent; biochemical pActivity 4.58) -> PD138296
PNLIP (covalent; biochemical pActivity 4.62) -> PD138291
PNLIP (covalent; biochemical pActivity 4.64) -> PD138289
PNLIP (covalent; biochemical pActivity 4.64) -> PD138305
PNLIP (covalent; biochemical pActivity 4.7) -> PD138304
PNLIP (covalent; biochemical pActivity 4.71) -> PD138299
PNLIP (covalent; biochemical pActivity 4.79) -> PD138302
